Organism: Rattus norvegicus
Source: Rat Genome Database disease ontology annotations
Evidence codes: ISO sequence orthology; ISS sequence or structural similarity

Genes annotated directly (4):
- Dmc1 (DNA meiotic recombinase 1): ISS from MouseDO
- Hnrnpl (heterogeneous nuclear ribonucleoprotein L): ISO PMID:22245417
- Mast4 (microtubule associated serine/threonine kinase family member 4): ISS from MouseDO
- Nupr1 (nuclear protein 1, transcriptional regulator): ISS from MouseDO

Disease: Sertoli cell-only syndrome
A male infertility disease characterized by male sterility, has material basis in azospermia without abnormal sexual development.
Identifier: DOID:0050457
Synonyms: Del Castillo syndrome; germinal cell aplasia
Parent terms: is a male infertility; is a syndrome
